# enterobactin binding

Organism: Bos taurus
Source: Gene Ontology annotations
Aspect: molecular function
Evidence codes: IBA biological aspect of ancestor; IDA direct assay; IEA electronic annotation

Binding to enterobactin.

Genes annotated directly (1):
- ALB (albumin): enables, IDA PMID:6234017; IBA; IEA

Identifier: GO:1903981
Synonyms: enterochelin binding
Parent terms: is a macrolide binding; is a anion binding; is a heterocyclic compound binding
